# positive regulation of transcription from RNA polymerase II promoter involved in neuron differentiation (GO:1904081)

Organism: Caenorhabditis elegans
Source: WormEnrichr library Coexpression Predicted GO Biological Process 2018
Set type: genes predicted for the term from their co-expression with genes already linked to it

Genes (200):
abts-3 acr-12 acr-14 acr-19 acr-2 acy-1 acy-2 aex-3 aex-6 amt-3 aptf-1 arl-3 ast-1 avr-14 B0198.3 bbs-2 bbs-8 bug-1 C56G2.4 cab-1 cal-4 calf-1 cat-1 ccb-1 cdka-1
cdkl-1 ceh-17 ceh-24 ceh-31 ceh-6 cha-1 che-12 che-2 cho-1 cka-2 ckk-1 ckr-2 cle-1 clip-1 cmk-1 cpna-5 cwp-5 daf-10 daf-19 daf-37 dhhc-11 dma-1 dop-1 dop-2 dop-3
dop-5 dyf-1 dyf-6 dyn-1 eat-4 egl-21 egl-3 egl-30 egl-47 exc-7 F09G8.5 F10E7.9 F21D12.3 F26E4.3 F43C9.2 F54C9.7 flp-1 flp-12 flp-9 gar-1 gar-2 gbb-2 gcy-23 gcy-8 glc-3
glr-1 glr-5 gnrr-4 gpa-7 gpcp-1 gsa-1 his-41 ida-1 ift-139 ift-20 ifta-2 inpp-1 irk-1 jkk-1 jnk-1 kin-1 kvs-1 lad-2 lgc-38 lgc-39 lgc-4 lgc-46 lgc-56 lgc-57 lgc-58
lim-4 lin-11 lin-31 M03C11.1 mab-9 madd-4 mapk-15 marc-5 mcp-1 mdl-1 mec-1 mec-10 mec-17 mec-18 mec-2 mec-3 mec-7 mec-9 mgl-3 mks-3 mps-1 ncx-4 nlp-14 nmr-1 npr-16
npr-18 npr-27 npr-3 osm-12 osm-5 pag-3 pde-1 pde-4 ptl-1 ptp-3 qui-1 rab-28 rab-3 rbf-1 rga-6 rgs-1 rgs-3 ric-19 rimb-1 sad-1 sbt-1 scd-2 ser-2 ser-3 ser-7
slo-2 snet-1 sng-1 snn-1 snt-1 snt-3 snt-4 snt-7 sol-1 sox-2 sulp-1 syd-1 tag-180 tbc-16 tbc-18 tbc-8 tig-2 trk-1 trp-1 twf-2 twk-17 twk-35 twk-43 tyra-2 tyra-3
ubc-17 unc-10 unc-104 unc-115 unc-14 unc-17 unc-18 unc-2 unc-25 unc-3 unc-30 unc-36 unc-41 unc-43 unc-47 unc-58 unc-7 unc-79 unc-8 unc-80 unc-86 unc-9 vab-3 zag-1 zig-4
